Organism: Homo sapiens
Source: Enrichr library CCLE Proteomics 2020
Set type: proteins with high abundance in a cell line or tissue by mass spectrometry
Resource: https://portals.broadinstitute.org/ccle

Genes (101):
- OGFOD3 (2-oxoglutarate and iron dependent oxygenase domain containing 3)
- SLC7A11 (solute carrier family 7 member 11)
- TSPY10 (testis specific protein Y-linked 10)
- AFAP1L2 (actin filament associated protein 1 like 2)
- CDCP1 (CUB domain containing protein 1)
- COL25A1 (collagen type XXV alpha 1 chain)
- TSPOAP1 (TSPO associated protein 1)
- CAAP1 (caspase activity and apoptosis inhibitor 1)
- FBXO45 (F-box protein 45)
- MAGEA10 (MAGE family member A10)
- TOR1B (torsin family 1 member B)
- SEMA6B (semaphorin 6B)
- FCER1G (Fc epsilon receptor Ig)
- CYP4F12 (cytochrome P450 family 4 subfamily F member 12)
- HS2ST1 (heparan sulfate 2-O-sulfotransferase 1)
- PTGR1 (prostaglandin reductase 1)
- APOH (apolipoprotein H)
- ECSCR (endothelial cell surface expressed chemotaxis and apoptosis regulator)
- MAST3 (microtubule associated serine/threonine kinase 3)
- FRMPD3 (FERM and PDZ domain containing 3)
- NEFM (neurofilament medium chain)
- SLC47A1 (solute carrier family 47 member 1)
- CGA (glycoprotein hormones, alpha polypeptide)
- TXNDC12 (thioredoxin domain containing 12)
- GLA (galactosidase alpha)
- STRADB (STE20 related adaptor beta)
- TYROBP (transmembrane immune signaling adaptor TYROBP)
- CNN1 (calponin 1)
- RYK (receptor like tyrosine kinase)
- ALDH8A1 (aldehyde dehydrogenase 8 family member A1)
- COQ10A (coenzyme Q10A)
- ANGPTL4 (angiopoietin like 4)
- NOVA1 (NOVA alternative splicing regulator 1)
- DNM1 (dynamin 1)
- TNFRSF13B (TNF receptor superfamily member 13B)
- MAGEA8 (MAGE family member A8)
- RFFL (ring finger and FYVE like domain containing E3 ubiquitin protein ligase)
- CTSV (cathepsin V)
- CCDC141 (coiled-coil domain containing 141)
- SLC27A2 (solute carrier family 27 member 2)
- ABHD14A (abhydrolase domain containing 14A)
- CACNA1C (calcium voltage-gated channel subunit alpha1 C)
- JAKMIP2 (janus kinase and microtubule interacting protein 2)
- METTL18 (methyltransferase 18, RPL3 N3(tau)-histidine)
- PDHB (pyruvate dehydrogenase E1 subunit beta)
- RAP1A (RAP1A, member of RAS oncogene family)
- NR4A1 (nuclear receptor subfamily 4 group A member 1)
- MBIP (MAP3K12 binding inhibitory protein 1)
- ACAN (aggrecan)
- NAT9 (N-acetyltransferase 9)
- MMP3 (matrix metallopeptidase 3)
- MRPL35 (mitochondrial ribosomal protein L35)
- STX1B (syntaxin 1B)
- THRA (thyroid hormone receptor alpha)
- COX14 (cytochrome c oxidase assembly factor COX14)
- ZNF562 (zinc finger protein 562)
- DPP10 (dipeptidyl peptidase like 10)
- CYP24A1 (cytochrome P450 family 24 subfamily A member 1)
- ABCC6 (ATP binding cassette subfamily C member 6)
- ORC1 (origin recognition complex subunit 1)
- RNF17 (ring finger protein 17)
- CHST6 (carbohydrate sulfotransferase 6)
- VCY (variable charge Y-linked)
- SBNO2 (strawberry notch homolog 2)
- ZBTB32 (zinc finger and BTB domain containing 32)
- NECTIN2 (nectin cell adhesion molecule 2)
- GAGE2A (G antigen 2A)
- NR4A3 (nuclear receptor subfamily 4 group A member 3)
- SERPINA5 (serpin family A member 5)
- YBEY (ybeY metalloendoribonuclease)
- NDUFB11 (NADH:ubiquinone oxidoreductase subunit B11)
- TIMP1 (TIMP metallopeptidase inhibitor 1)
- TPGS1 (tubulin polyglutamylase complex subunit 1)
- RIMS1 (regulating synaptic membrane exocytosis 1)
- BSG (basigin (Ok blood group))
- ANKRD13C (ankyrin repeat domain 13C)
- SUSD5 (sushi domain containing 5)
- GPRIN3 (GPRIN family member 3)
- UNC5C (unc-5 netrin receptor C)
- NCF2 (neutrophil cytosolic factor 2)
- IFI27L2 (interferon alpha inducible protein 27 like 2)
- PROSER3 (proline and serine rich 3)
- ARL4A (ARF like GTPase 4A)
- CEP162 (centrosomal protein 162)
- MAGEA4 (MAGE family member A4)
- UGT2B7 (UDP glucuronosyltransferase family 2 member B7)
- NDUFB10 (NADH:ubiquinone oxidoreductase subunit B10)
- PPOX (protoporphyrinogen oxidase)
- CACNB3 (calcium voltage-gated channel auxiliary subunit beta 3)
- MAGEA12 (MAGE family member A12)
- IL13RA2 (interleukin 13 receptor subunit alpha 2)
- OCA2 (OCA2 melanosomal transmembrane protein)
- GPAT3 (glycerol-3-phosphate acyltransferase 3)
- DEPDC7 (DEP domain containing 7)
- CT45A1 (cancer/testis antigen family 45 member A1)
- SLC25A17 (solute carrier family 25 member 17)
- KTN1 (kinectin 1)
- ELOVL4 (ELOVL fatty acid elongase 4)
- SH2D2A (SH2 domain containing 2A)
- RAP1B (RAP1B, member of RAS oncogene family)
- NFU1 (NFU1 iron-sulfur cluster scaffold)

Gene list: RERFLCMS LUNG TenPx01
